AICARDI-GOUTIERES SYNDROME
Homo sapiens, Enrichr library DisGeNET

Set type: genes associated with a disease
Resource: https://www.disgenet.org

Genes (16):
TREX1, RASD1, IFIH1, RNASEH2B, ADAR, SAMHD1, IFNA13, IFNA1, CGAS, IGLON5, RNASEH2C, RNASEH2A, COL4A1, JAG1, ATRIP, STING1
